Organism: Homo sapiens
Source: ChEA3 tissue library, heart
Content: genes co-expressed with the factor in samples of this tissue

Co-expressed genes (300):
ZNF43, ZNF85, ZNF708, ARID2, MPHOSPH9, ZNF254, MCM8, NUP155, RAD54L2, TIAM2, ZNF519, ZNF141, ZNF551, MRPL42, MAPKAPK5, ZNF124, ZNF681, ZNF660, ZNF431, QSER1, XRCC2, REST, ASXL3, ZNF678, LIN54,
FIRRM, CSPP1, ZNF445, ZNF737, CPAP, ATP6V0A2, RBM26, ANAPC1, ZNF462, ZNF107, ZNF552, POLD3, ZNF426, CEP152, ZNF268, ZNF557, ZGRF1, ZBTB8B, ZNF625, UTP20, ZNF207, BRIP1, RBM12, U2SURP, STRBP,
NUP153, MCM9, SP1, TLK2, CENPC, ZNF430, SETD2, ZNF101, STIL, ZNF571, ZKSCAN2, ZNF644, PHLPP2, EPC1, EMC3-AS1, NOL9, NUP160, GRK3, ATAD2B, SUV39H2, CCDC18, RNFT2, PAXIP1, MDM4, TET1,
FANCD2, ZNF850, JMJD1C, ZNF595, FLVCR1, FAM227A, ZNF451, RP11-255H23.2, HELLS, CPSF6, ZMYM4, FUBP1, ICE2, DYRK2, SECISBP2, TTF2, PTBP2, RBL1, HELB, GABPB1, TOPBP1, WDFY2, ANGEL2, NVL, ZNF93,
SOX5, CCDC150, BACH2, ZNF782, ZNF543, NEMP1, ESCO2, NCBP3, SENP1, NIPBL, CNTRL, MASTL, ZNF780A, POLE, ZNF138, HAUS6, USP6NL, ZNF92, ERCC6L2, SASS6, CBX5, N4BP2, CEP95, CCDC88A, TUT4,
PDS5B, PSPC1, ZNF721, LIFR, TTC28, GSTCD, CHAF1B, TPM3P9, NUP50, ZSCAN25, SLC60A2, ZNF134, DTL, SMAD2, PBX1, MED13L, ZNF788P, SMARCAD1, ZSCAN12, CIT, ZNF460, ZNF195, MAGI3, RBBP8, MCM10,
PRR14L, MTF2, ZNF587, POU2F1, DICER1, ZNF236, KDM6A, BMPR1A, RTTN, CNOT1, TET3, NCAPG, SIN3A, ZNF776, PCDH7, CDK6, SPIN4, ZNF549, XKR5, E2F8, NCAPD3, RAD51AP1, ZNF608, CEP43, KIF18A,
SCAF8, LEMD3, LRP6, CHD8, USP51, BEND3, CHEK1, MAP3K4, E2F5, RFC3, ZFP14, BDP1, KIF20B, KIF23, SYNRG, GINS1, DDIAS, CIP2A, WDR76, CTCF, BTBD3, EZH2, RAPGEF6, DENND11, NUP205,
TMPO, ZNF623, TDP1, ZFP82, ZNF35, ZRANB3, MMS22L, ZNF700, ZBTB34, CTTNBP2, LRIG3, ZNF250, TULP4, GPATCH2L, DDX18, EXO1, ZNF606, CHD6, EDRF1, S100PBP, CDKAL1, HTT, DNA2, TIAM1, CCNT2,
H1-3, SPICE1, KIAA1958, AGO1, RUNX1T1, SRFBP1, BAZ1B, ZIK1, SKA1, PRIM1, CELF1, IPO9, UMPS, MEIS1, ARHGAP32, STOX1, E2F2, WRN, DHX57, CENPI, EMSY, FAT3, RLF, MIS18BP1, ECT2,
NDC1, NRIP1, CNOT10, TJP1, ZNF726, ZDBF2, ZNF614, CCND2, GPATCH2, MED17, ZNF732, AKAP5, ZSCAN29, FAM111B, MID1, SENP5, MIER3, FAM169A, FBXO5, TRIM36, CNTLN, SMC3, GMPS, ZNF730, RP11-317B17.4,
ZBTB35, CEP192, ANKRD17, RFC5, MED28, RFWD3, CCDC138, ZNF3, CKAP5, OFD1, TNKS, MSH6, GPALPP1, DDX52, SUDS3, FANCC, MLLT10, ZKSCAN3, MEIOC, PRKDC, KMT2A, MBTD1, NSD3, CSE1L, SFPQ

Transcription factor: ZNF714 (zinc finger protein 714)
